Organism: Rattus norvegicus
Source: miEAA, MNDR mature

microRNAs (1):
- rno-miR-200c-3p

microRNA set: Pituitary neoplasms
